# MP_INCREASED_SUSCEPTIBILITY_TO_PARASITIC_INFECTION_INDUCED_MORBIDITY_MORTALITY

Organism: Mus musculus
Source: MSigDB 2026.2.Mm, Mammalian Phenotype Ontology

increased likelihood that an organism will display the expected moribund state caused by a parasitic invasion or from components of or toxins produced by parasites

Members (10):
Irgm2 Batf2 Ifng Nkg7 Il27 Il4 Aqp4 Il13 Gbp2 Hmox1

Exact source: MP:0010750
